Organism: Homo sapiens
Source: Enrichr library BioPlex 2017
Set type: proteins that physically interact with the named protein or belong to its complex
Resource: http://bioplex.hms.harvard.edu/

Genes (16):
ABHD5, ADGRE5, BZW2, GJB7, GPR141, PACC1, PAPOLA, PLP1, RABGGTB, RIN1, RTN1, SLC37A3, SLC39A12, SLC4A8, THRB, TMEM185A

Gene list: NRAS
